GO term: peptide receptor activity
Species: Bos taurus
Database: Gene Ontology annotations
Description: Combining with an extracellular or intracellular peptide to initiate a change in cell activity.
Identifier: GO:0001653
Parent terms: is a signaling receptor activity
Child terms with annotated genes: G protein-coupled peptide receptor activity (87); natriuretic peptide receptor activity (3); opioid growth factor receptor activity (2)
Aspect: molecular function
Evidence codes: IBA biological aspect of ancestor

Genes annotated directly (3):
- GUCY2D (guanylate cyclase 2D, retinal): enables, IBA
- GUCY2F (guanylate cyclase 2F, retinal): enables, IBA
- NPR1 (natriuretic peptide receptor 1): enables, IBA

Further genes annotated to more specific terms (91):
- ADCYAP1R1 (ADCYAP receptor type I)
- AGTR1 (angiotensin II receptor type 1)
- AGTR2 (angiotensin II receptor type 2)
- AVPR1A (arginine vasopressin receptor 1A)
- AVPR1B (arginine vasopressin receptor 1B)
- AVPR2 (arginine vasopressin receptor 2)
- BDKRB2 (bradykinin receptor B2)
- BRS3 (bombesin receptor subtype 3)
- CALCR (calcitonin receptor)
- CALCRL (calcitonin receptor like receptor)
- CCKAR (cholecystokinin A receptor)
- CCKBR (cholecystokinin B receptor)
- EDNRA (endothelin receptor type A)
- EDNRB (endothelin receptor type B)
- F2R (coagulation factor II thrombin receptor)
- F2RL1 (F2R like trypsin receptor 1)
- F2RL2 (coagulation factor II thrombin receptor like 2)
- F2RL3 (F2R like thrombin or trypsin receptor 3)
- FSHR (follicle stimulating hormone receptor)
- GAL (galanin and GMAP prepropeptide)
- GALR1 (galanin receptor 1)
- GALR2 (galanin receptor 2)
- GALR3 (galanin receptor 3)
- GCGR (glucagon receptor)
- GLP1R (glucagon like peptide 1 receptor)
- GLP2R (glucagon like peptide 2 receptor)
- GPR139 (G protein-coupled receptor 139)
- GPR143 (G protein-coupled receptor 143)
- GPR171 (G protein-coupled receptor 171)
- GPR37L1 (G protein-coupled receptor 37 like 1)
- GPR83 (G protein-coupled receptor 83)
- GPR84 (G protein-coupled receptor 84)
- GRPR (gastrin releasing peptide receptor)
- HCRTR1 (hypocretin receptor 1)
- HCRTR2 (hypocretin receptor 2)
- INPP5K (inositol polyphosphate-5-phosphatase K)
- KISS1R (KISS1 receptor)
- LHCGR (luteinizing hormone/choriogonadotropin receptor)
- LTB4R (leukotriene B4 receptor)
- MAS1 (MAS1 proto-oncogene, G protein-coupled receptor)
- MC1R (melanocortin 1 receptor)
- MC2R (melanocortin 2 receptor)
- MC3R (melanocortin 3 receptor)
- MC4R (melanocortin 4 receptor)
- MC5R (melanocortin 5 receptor)
- MCHR2 (melanin concentrating hormone receptor 2)
- MLNR (motilin receptor)
- NMBR (neuromedin B receptor)
- NMUR1 (neuromedin U receptor 1)
- NMUR2 (neuromedin U receptor 2)
- NPBWR1 (neuropeptides B and W receptor 1)
- NPBWR2 (neuropeptides B and W receptor 2)
- NPFFR1 (neuropeptide FF receptor 1)
- NPFFR2 (neuropeptide FF receptor 2)
- NPR2 (natriuretic peptide receptor 2)
- NPR3 (natriuretic peptide receptor 3)
- NPSR1 (neuropeptide S receptor 1)
- NPY1R (neuropeptide Y receptor Y1)
- NPY2R (neuropeptide Y receptor Y2)
- NPY4R (neuropeptide Y receptor Y4)
- NPY5R (neuropeptide Y receptor Y5)
- NTSR1 (neurotensin receptor 1)
- NTSR2 (neurotensin receptor 2)
- OGFR (opioid growth factor receptor)
- OGFRL1 (opioid growth factor receptor like 1)
- OPRD1 (opioid receptor delta 1)
- OPRK1 (opioid receptor kappa 1)
- OPRL1 (opioid related nociceptin receptor 1)
- OPRM1 (opioid receptor mu 1)
- OXTR (oxytocin receptor)
- PRLHR (prolactin releasing hormone receptor)
- PROKR1 (prokineticin receptor 1)
- PROKR2 (prokineticin receptor 2)
- PTH1R (parathyroid hormone 1 receptor)
- PTH2R (parathyroid hormone 2 receptor)
- QRFPR (pyroglutamylated RFamide peptide receptor)
- RAMP2 (receptor activity modifying protein 2)
- RAMP3 (receptor activity modifying protein 3)
- RXFP2 (relaxin family peptide receptor 2)
- S1PR2 (sphingosine-1-phosphate receptor 2)
- SSTR1 (somatostatin receptor 1)
- SSTR2 (somatostatin receptor 2)
- SSTR3 (somatostatin receptor 3)
- SSTR5 (somatostatin receptor 5)
- TACR1 (tachykinin receptor 1)
- TACR2 (tachykinin receptor 2)
- TACR3 (tachykinin receptor 3)
- TSHR (thyroid stimulating hormone receptor)
- UTS2R (urotensin 2 receptor)
- VIPR1 (vasoactive intestinal peptide receptor 1)
- VIPR2 (vasoactive intestinal peptide receptor 2)
